GO term: striated muscle thin filament
Species: Gallus gallus
Database: Gene Ontology annotations
Description: Filaments formed of actin and associated proteins; attached to Z discs at either end of sarcomeres in myofibrils.
Identifier: GO:0005865
Parent terms: is a myofilament; part of actin cytoskeleton; part of sarcomere
Child terms with annotated genes: troponin complex (7)
Aspect: cellular component
Evidence codes: IBA biological aspect of ancestor; IEA electronic annotation; ISS sequence or structural similarity

Genes annotated directly (4):
- ACTA1 (actin alpha 1, skeletal muscle): is active in, IBA | located in, ISS
- LMOD3 (leiomodin 3): is active in, IBA | located in, IEA
- TMOD1 (tropomodulin 1): is active in, IBA | located in, IEA
- TNNT2 (troponin T2, cardiac type): located in, IEA

Genes annotated directly: is active in, IBA (4):
A0A8V0Y055 LMOD1 LMOD2 TMOD2

Further genes annotated to more specific terms (6):
- TNNC1 (troponin C1, slow skeletal and cardiac type)
- TNNC2 (troponin C2, fast skeletal type)
- TNNI1 (troponin I type 1 (skeletal, slow))
- TNNI2 (troponin I2, fast skeletal type)
- TNNI3 (troponin I type 3 (cardiac))
- TNNT3 (troponin T3, fast skeletal type)
